# mRNA splicing via spliceosome

Organism: Mus musculus
Source: miEAA, miRPathDB GO Biological process mature

microRNAs (7):
- mmu-miR-100-3p
- mmu-miR-186-5p
- mmu-miR-1a-3p
- mmu-miR-203-3p
- mmu-miR-206-3p
- mmu-miR-222-3p
- mmu-miR-7085-3p
